Organism: Homo sapiens
Source: miEAA, GO Annotations indirect mature

microRNAs (244):
hsa-miR-3928-5p, hsa-miR-450b-5p, hsa-miR-588, hsa-miR-1908-5p, hsa-miR-6820-5p, hsa-miR-4260, hsa-miR-6851-5p, hsa-miR-15a-5p, hsa-miR-194-3p, hsa-miR-5100, hsa-miR-140-3p, hsa-miR-1245b-3p, hsa-miR-762, hsa-miR-8089, hsa-miR-128-1-5p, hsa-miR-4420, hsa-miR-3147, hsa-miR-4462, hsa-miR-6760-3p, hsa-miR-455-3p, hsa-miR-520g-3p, hsa-miR-653-3p, hsa-miR-7515, hsa-miR-6793-5p, hsa-miR-5002-3p,
hsa-miR-564, hsa-miR-4747-5p, hsa-miR-497-5p, hsa-miR-548am-3p, hsa-miR-524-3p, hsa-miR-424-5p, hsa-miR-548ay-3p, hsa-miR-16-5p, hsa-miR-548z, hsa-miR-25-5p, hsa-miR-204-5p, hsa-miR-633, hsa-miR-34c-5p, hsa-miR-5701, hsa-miR-181b-2-3p, hsa-miR-5692a, hsa-miR-507, hsa-miR-4725-3p, hsa-miR-892c-3p, hsa-miR-5196-5p, hsa-miR-6507-3p, hsa-miR-4283, hsa-miR-646, hsa-miR-1-3p, hsa-miR-6134,
hsa-miR-663a, hsa-miR-548ah-3p, hsa-miR-7158-3p, hsa-miR-519d-3p, hsa-miR-4656, hsa-miR-6806-3p, hsa-miR-3678-3p, hsa-miR-616-5p, hsa-miR-4271, hsa-miR-221-3p, hsa-miR-4492, hsa-miR-3136-5p, hsa-miR-6781-5p, hsa-miR-943, hsa-miR-125a-3p, hsa-miR-196a-5p, hsa-miR-3973, hsa-miR-3180-3p, hsa-miR-627-3p, hsa-miR-4277, hsa-miR-7112-5p, hsa-miR-449a, hsa-miR-6516-5p, hsa-miR-3119, hsa-miR-452-5p,
hsa-miR-548l, hsa-miR-1976, hsa-miR-9-5p, hsa-miR-651-3p, hsa-miR-4741, hsa-miR-200a-3p, hsa-miR-6502-5p, hsa-miR-548h-3p, hsa-miR-1227-5p, hsa-miR-331-5p, hsa-miR-4524b-5p, hsa-miR-5002-5p, hsa-miR-4767, hsa-miR-2467-3p, hsa-miR-20b-5p, hsa-miR-4671-5p, hsa-miR-4676-3p, hsa-miR-181c-5p, hsa-miR-335-5p, hsa-miR-3620-5p, hsa-miR-1909-3p, hsa-miR-4699-3p, hsa-miR-548x-3p, hsa-miR-6770-5p, hsa-miR-7843-3p,
hsa-miR-6769b-3p, hsa-let-7b-5p, hsa-miR-552-3p, hsa-miR-449b-5p, hsa-miR-6787-5p, hsa-miR-6132, hsa-miR-93-5p, hsa-miR-6833-5p, hsa-miR-4693-3p, hsa-miR-128-2-5p, hsa-miR-4722-3p, hsa-miR-374c-5p, hsa-miR-3689d, hsa-miR-296-5p, hsa-miR-6727-3p, hsa-miR-141-3p, hsa-miR-6747-3p, hsa-miR-4322, hsa-miR-1301-5p, hsa-miR-433-5p, hsa-miR-6780b-5p, hsa-miR-3186-3p, hsa-miR-526b-5p, hsa-miR-6836-5p, hsa-miR-149-5p,
hsa-miR-369-3p, hsa-miR-548ae-3p, hsa-miR-584-3p, hsa-miR-4723-3p, hsa-miR-711, hsa-miR-4752, hsa-miR-3151-5p, hsa-miR-548j-3p, hsa-miR-195-5p, hsa-miR-6814-3p, hsa-miR-92a-3p, hsa-miR-211-5p, hsa-miR-3682-3p, hsa-miR-6853-5p, hsa-miR-520h, hsa-miR-4678, hsa-miR-548n, hsa-miR-4667-5p, hsa-miR-936, hsa-miR-548ao-3p, hsa-miR-4537, hsa-miR-548d-3p, hsa-miR-3138, hsa-miR-17-5p, hsa-miR-99a-5p,
hsa-miR-15b-5p, hsa-miR-26b-5p, hsa-miR-6829-5p, hsa-miR-4524a-5p, hsa-miR-1205, hsa-miR-373-5p, hsa-miR-6838-5p, hsa-miR-185-3p, hsa-miR-3187-3p, hsa-miR-2110, hsa-miR-3942-3p, hsa-miR-6796-3p, hsa-miR-3180, hsa-miR-4311, hsa-miR-4635, hsa-miR-34a-5p, hsa-miR-9500, hsa-miR-590-3p, hsa-miR-20a-5p, hsa-miR-3670, hsa-miR-7111-3p, hsa-miR-181b-3p, hsa-miR-127-3p, hsa-miR-6722-3p, hsa-miR-548ac,
hsa-miR-23b-5p, hsa-miR-181b-5p, hsa-miR-6847-5p, hsa-miR-371b-5p, hsa-miR-92b-3p, hsa-miR-548s, hsa-miR-6505-5p, hsa-miR-4435, hsa-miR-4498, hsa-miR-302c-5p, hsa-miR-552-5p, hsa-miR-655-3p, hsa-miR-4467, hsa-miR-6872-5p, hsa-miR-4439, hsa-miR-4664-5p, hsa-miR-371a-5p, hsa-miR-4701-5p, hsa-miR-372-5p, hsa-miR-4255, hsa-miR-3154, hsa-miR-342-5p, hsa-miR-4425, hsa-miR-181a-5p, hsa-miR-23a-5p,
hsa-miR-106a-5p, hsa-miR-4800-5p, hsa-miR-4708-3p, hsa-miR-744-5p, hsa-miR-4282, hsa-miR-374a-5p, hsa-miR-186-5p, hsa-miR-4675, hsa-miR-3680-3p, hsa-miR-4265, hsa-miR-4489, hsa-miR-155-5p, hsa-miR-6499-3p, hsa-miR-484, hsa-miR-486-3p, hsa-miR-7151-3p, hsa-miR-503-5p, hsa-miR-96-5p, hsa-miR-3196, hsa-miR-127-5p, hsa-miR-6778-3p, hsa-miR-4700-5p, hsa-miR-340-5p, hsa-miR-548bb-3p, hsa-miR-1587,
hsa-miR-374b-3p, hsa-miR-548aj-3p, hsa-miR-4296, hsa-miR-135a-3p, hsa-miR-557, hsa-miR-5001-5p, hsa-miR-203b-3p, hsa-miR-7845-5p, hsa-miR-6816-5p, hsa-miR-106b-5p, hsa-miR-4645-3p, hsa-miR-3148, hsa-miR-525-3p, hsa-miR-558, hsa-miR-6793-3p, hsa-miR-548at-3p, hsa-miR-4480, hsa-miR-3183, hsa-miR-548aq-3p

microRNA set: anterior/posterior axis specification (GO:0009948)
